# positive regulation of vascular associated smooth muscle cell differentiation

Organism: Gallus gallus
Source: Gene Ontology annotations
Aspect: biological process
Evidence codes: IEA electronic annotation

Any process that activates or increases the frequency, rate or extent of vascular smooth muscle cell differentiation.

Genes annotated directly (2):
- KIT (KIT proto-oncogene, receptor tyrosine kinase): involved in, IEA
- SOD2 (superoxide dismutase 2, mitochondrial): involved in, IEA

Further genes annotated to more specific terms (2):
CTH, GPER1

Identifier: GO:1905065
Synonyms: positive regulation of vascular smooth muscle cell differentiation; positive regulation of VSMC differentiation; up regulation of vascular associated smooth muscle cell differentiation; up regulation of vascular smooth muscle cell differentiation; up regulation of VSMC differentiation; up-regulation of vascular associated smooth muscle cell differentiation
Parent terms: is a positive regulation of smooth muscle cell differentiation; is a regulation of vascular associated smooth muscle cell differentiation
Regulates: positively regulates vascular associated smooth muscle cell differentiation
Child terms with annotated genes: positive regulation of aortic smooth muscle cell differentiation (1); positive regulation of cardiac vascular smooth muscle cell differentiation (1)
